Phenotype: abnormal midface morphology
Species: Mus musculus
Database: Mouse Genome Informatics, Mammalian Phenotype annotations of single-gene genotypes
Description: any structural anomaly of the midface region which extends, superiorly, from the inferior orbital margin to, inferiorly, the level of nasal base; it is formed by the maxilla (upper jaw) and zygoma and cheeks and malar region; traditionally, the nose and premaxilla are not included in the midface
Identifier: MP:0030095
Synonyms: abnormal midfacial region morphology; midface abnormalities
Parent terms: is a abnormal facial morphology
Child terms with annotated genes: midface hypoplasia (19); abnormal periauricular region morphology (1); abnormal cheek morphology (2)

Genes whose perturbation gives this phenotype (11):
- Fgfr2 (fibroblast growth factor receptor 2): Fgfr2<tm3.1Cxd>/Fgfr2<+> PMID:18242159
- Frem1 (Fras1 related extracellular matrix protein 1): Frem1<bat>/Frem1<bat> PMID:21931569
- Grhl2 (grainyhead like transcription factor 2): Grhl2<m1Nisw>/Grhl2<m1Nisw> PMID:21377456
- Nosip (nitric oxide synthase interacting protein): Nosip<Gt(OST138992)Lex>/Nosip<Gt(OST138992)Lex> PMID:25546391
- Nubp2 (nucleotide binding protein 2): Nubp2<dor>/Nubp2<dor> PMID:31733190
- Pak1ip1 (PAK1 interacting protein 1): Pak1ip1<mray>/Pak1ip1<mray> PMID:23935987
- Ryk (receptor-like tyrosine kinase): Ryk<tm1Stac>/Ryk<tm1Stac> PMID:10932185
- Six1 (sine oculis-related homeobox 1): Six1<tm1Mair>/Six1<tm1Mair> PMID:21364285
- Tgif1 (TGFB-induced factor homeobox 1): Tgif1<tm1Ychn>/Tgif1<+> PMID:17082251
- Vax1 (ventral anterior homeobox 1): Vax1<tm1Pgr>/Vax1<tm1Pgr> PMID:28771384
- Wdr11 (WD repeat domain 11): Wdr11<Gt(Ayu21-KBW205)Imeg>/Wdr11<Gt(Ayu21-KBW205)Imeg> PMID:29263200

Further genes annotated to more specific terms (19):
- Alx1 (ALX homeobox 1)
- Arl6 (ADP-ribosylation factor-like 6)
- Bcl11b (B cell leukemia/lymphoma 11B)
- Br (brachyrrhine)
- Cdk13 (cyclin dependent kinase 13)
- Col2a1 (collagen, type II, alpha 1)
- E330023G01Rik (RIKEN cDNA E330023G01 gene)
- Ednra (endothelin receptor type A)
- Eya1 (EYA transcriptional coactivator and phosphatase 1)
- Fgf9 (fibroblast growth factor 9)
- Fgfr1 (fibroblast growth factor receptor 1)
- Fgfr3 (fibroblast growth factor receptor 3)
- Fgfrl1 (fibroblast growth factor receptor-like 1)
- Gas1 (growth arrest specific 1)
- Hcfc1 (host cell factor C1)
- Hoxb1 (homeobox B1)
- Ift27 (intraflagellar transport 27)
- Nipbl (NIPBL cohesin loading factor)
- Ror2 (receptor tyrosine kinase-like orphan receptor 2)
